microRNA set: DERA
Species: Homo sapiens
Database: miEAA, miRTarBase mature

microRNAs (2):
hsa-miR-222-3p hsa-miR-26b-5p
